asymmetric protein localization (GO:0008105)
Drosophila melanogaster, FlyEnrichr library GO Biological Process 2018

Set type: genes annotated to a Gene Ontology biological process

Genes (36):
aPKC aurA baz bora Cad99C Crag crb dlg1 egr flfl Galphai Gbeta13F Ggamma1 insc jar Klp10A Klp98A l(2)gl mira par-6 Patj Patronin pins Ptpa pyd
Rab10 Rheb scrib sdt shg Smn stau mTor Traf4 uif Vha26
